Organism: Mus musculus
Source: miEAA, miRTarBase mature

microRNAs (3):
- mmu-miR-223-3p
- mmu-miR-34b-5p
- mmu-miR-362-5p

microRNA set: Dbn1
